microRNA set: DTNB
Species: Homo sapiens
Database: miEAA, miRTarBase mature

microRNAs (3):
hsa-miR-26b-5p hsa-let-7e-5p hsa-miR-143-3p
